Set: THAP11
Species: Homo sapiens
Database: Harmonizome dataset Pathway Commons Protein-Protein Interactions
Description: THAP domain containing 11. The protein encoded by this gene contains a THAP domain, which is a conserved DNA-binding domain that has striking similarity to the site-specific DNA-binding domain (DBD) of Drosophila P element transposases. [provided by RefSeq, Jul 2008] (NCBI Entrez Gene Database, 57215)
Link: http://www.ncbi.nlm.nih.gov/gene/57215
Set type: interacting protein
Association: protein-protein associations from low-throughput or high-throughput protein-protein interaction data
Measurement: association by data aggregation

Genes (192):
LSM14B, MSH3, EPS15, RNASEH1, HDAC3, POLR3C, HNRNPU, U2AF2, SMARCAL1, ZNF787, PABPN1, RPS15A, SMARCA5, MAP4, SSRP1, RPS4X, H1-5, RNMT, TACC3, POLB, HMGB3, DNAJC9, KNL1, PCBP2, LSM2,
HSF1, RPL8, PFDN6, RPS8, DDX1, MRPS9, HMGB1, SNRPD3, SLX1B, FOXK1, UBC, RPL27A, MSH2, RPL17, HNRNPA2B1, RFC2, H1-4, MPG, PCBP1, PARP1, PSIP1, ATF2, H1-10, FBL, TIA1,
ALYREF, DIS3L2, CDH1, C19orf53, HMGA2, NUF2, HNRNPA3, TRMT61A, H1-2, RPL26, DSN1, DDB1, RPL24, MRPS23, TRMT6, RPS6, POLR3E, HMGB2, HP1BP3, PMF1, POLR3F, RPS10, SSBP1, XRCC6, SSB,
H1-0, HCFC1, DDX5, RTRAF, EDEM3, POLR3A, CCDC59, SIN3A, RPS14, POLR1C, DDB2, RECQL, POLR3B, POLR2E, RPL31, RPS25, RPS13, GANAB, NUCLEOLIN, HDAC1, SUB1, RFC4, RPL23A, RBM39, RPS26,
APTX, RPA1, ARID3A, PARP2, UBD, RPS24, PRKDC, PTBP1, PSMC5, CNBP, CASP3, NONO, TPM2, ERI1, HSPA9, XRCC5, SRSF11, MORF4L2, YBX1, HNRNPD, LYZ, RPL19, KIFC1, RPA2, HNRNPAB,
SFPQ, HNRNPA1, RPL22, POLR2H, SRP9, ARID3B, RPA3, MSH6, RPL23, HNRNPDL, TFAM, THAP7, H4C6, POLR3D, KIFC3, PNKP, OGT, NDC80, RPS3A, RFC5, RBM14, SPC24, TPX2, ASF1A, METTL17,
HMGA1, CMAS, EPS15L1, LRRC45, RPL35, ZC3H15, SYNE1, MRPS2, CIRBP, LIG3, RPS23, BBLN, HSF2, POLG, ECT2, SRP14, DAZAP1, RFC3, MGME1, RPS11, ALKBH2, RPS7, MSI2, PRKCSH, LSM14A,
RFC1, TOP1, CTBP1, HNRNPC, RPS3, HNRNPA0, HSPA8, IMPDH2, RPS4Y1, PATL1, XRCC1, RPL38, ELAVL1, DUS3L, POLG2, RPL32, TIAL1
